microRNA set: chromosome, telomeric repeat region (GO:0140445)
Species: Homo sapiens
Database: miEAA, GO Annotations indirect mature

microRNAs (82):
hsa-miR-103a-3p hsa-miR-1273h-5p hsa-miR-129-5p hsa-miR-149-3p hsa-miR-155-5p hsa-miR-15a-5p hsa-miR-15b-5p hsa-miR-16-5p hsa-miR-183-5p hsa-miR-186-5p hsa-miR-195-5p hsa-miR-223-3p hsa-miR-24-3p hsa-miR-30a-5p hsa-miR-30b-3p hsa-miR-30b-5p hsa-miR-30c-1-3p hsa-miR-30c-2-3p hsa-miR-30c-5p hsa-miR-30d-5p hsa-miR-30e-5p hsa-miR-342-5p hsa-miR-3689a-3p hsa-miR-3689b-3p hsa-miR-3689c
hsa-miR-3929 hsa-miR-421 hsa-miR-424-5p hsa-miR-4269 hsa-miR-4284 hsa-miR-4478 hsa-miR-450a-5p hsa-miR-4514 hsa-miR-4524a-3p hsa-miR-4524a-5p hsa-miR-4524b-5p hsa-miR-4651 hsa-miR-4664-5p hsa-miR-4692 hsa-miR-4697-3p hsa-miR-4728-5p hsa-miR-4737 hsa-miR-4742-5p hsa-miR-4747-5p hsa-miR-4790-3p hsa-miR-485-5p hsa-miR-490-3p hsa-miR-494-3p hsa-miR-497-5p hsa-miR-503-5p
hsa-miR-5196-5p hsa-miR-5580-3p hsa-miR-5583-3p hsa-miR-608 hsa-miR-646 hsa-miR-6507-5p hsa-miR-665 hsa-miR-6715b-5p hsa-miR-6737-5p hsa-miR-6742-5p hsa-miR-6747-5p hsa-miR-6779-5p hsa-miR-6780a-5p hsa-miR-6785-5p hsa-miR-6788-5p hsa-miR-6799-5p hsa-miR-6812-5p hsa-miR-6819-5p hsa-miR-6838-5p hsa-miR-6871-5p hsa-miR-6883-5p hsa-miR-6884-5p hsa-miR-7-1-3p hsa-miR-7-2-3p hsa-miR-7106-5p
hsa-miR-7851-3p hsa-miR-7977 hsa-miR-887-5p hsa-miR-890 hsa-miR-92a-2-5p hsa-miR-93-5p hsa-miR-935
